TGF-beta receptor type I (TGFBR1)
Therapeutic Target Database, clinical trial target

Gene: TGFBR1
Synonyms: Type I TGFbeta receptor kinase; Transforming growth factor-beta receptor type I; TbetaRI; TbetaR-I; TGFR-1; TGF-beta type I receptor; TGF-beta receptor type-1; Serine/threonine-protein kinase receptor R4; SKR4; Activin receptor-like kinase 5; Activin A receptor type II-like protein kinase of 53kD; ALK5; ALK-5
Class: Kinase
EC number: EC 2.7.11.30
Function: Transduces the TGFB1, TGFB2 and TGFB3 signal from the cell surface to the cytoplasm and is thus regulating a plethora of physiological and pathological processes including cell cycle arrest in epithelial and hematopoietic cells, control of mesenchymal cell proliferation and differentiation, wound healing, extracellular matrix production, immunosuppression and carcinogenesis. The formation of the receptor complex composed of 2 TGFBR1 and 2 TGFBR2 molecules symmetrically bound to the cytokine dimer results in the phosphorylation and the activation of TGFBR1 by the constitutively active TGFBR2. Activated TGFBR1 phosphorylates SMAD2 which dissociates from the receptor and interacts with SMAD4. The SMAD2-SMAD4 complex is subsequently translocated to the nucleus where it modulates the transcription of the TGF-beta-regulated genes. This constitutes the canonical SMAD-dependent TGF-beta signaling cascade. Also involved in non-canonical, SMAD-independent TGF-beta signaling pathways. For instance, TGFBR1 induces TRAF6 autoubiquitination which in turn results in MAP3K7 ubiquitination and activation to trigger apoptosis. Also regulates epithelial to mesenchymal transition through a SMAD-independent signaling pathway through PARD6A phosphorylation and activation. Transmembrane serine/threonine kinase forming with the TGF-beta type II serine/threonine kinase receptor, TGFBR2, the non-promiscuous receptor for the TGF-beta cytokines TGFB1, TGFB2 and TGFB3.

Drugs by highest clinical status
Phase 2/3: LY2157299 (modulator)
Phase 2: TEW-7197 (modulator)
Phase 1/2: Metelimumab
Phase 1: P-2745 (modulator); LY3200882 (inhibitor); PF-06952229; TP-0184
Preclinical: SB-431542 (inhibitor)
Terminated: SM-16 (inhibitor); LF-984 (inhibitor)
Investigative: WilVent (modulator); SB-525334 (inhibitor); 5''-Quinolin-4-yl-[2,4'']bithiazolyl-2''-ylamine (inhibitor); 4-Pyridin-2-yl-5-quinolin-2-yl-thiazol-2-ylamine (inhibitor); 4-Pyridin-3-yl-5-quinolin-4-yl-thiazol-2-ylamine (inhibitor); DRP-049 (inhibitor); PTL-101 (modulator); SB-505124 (inhibitor); TGF-beta Shield (antagonist); ACE-435 (inhibitor); 2-phenyl-N-(pyridin-4-yl)quinazolin-4-amine (inhibitor); SD-208 (inhibitor); HTS-466284 (inhibitor); 4-Pyridin-2-yl-5-quinolin-4-yl-thiazol-2-ylamine (inhibitor); LY2109761 (inhibitor); IN-1130 (inhibitor); PMID16539403C15b (inhibitor); GW-788388 (inhibitor); IN-1166 (inhibitor); LDN-214117 (inhibitor); PMID23639540C13r (inhibitor); PMID23639540C13d (inhibitor)
